Organism: Homo sapiens
Source: Harmonizome dataset ChEA Transcription Factor Binding Site Profiles
Set type: transcription factor binding site profile
Association: gene-transcription factor binding site profile associations from low-throughput or high-throughput transcription factor functional studies
Measurement: association by data aggregation

Genes (1363):
PRKD3, LTO1, PLEKHG3, SLC7A2, UNC50, DHX16, RNF6, EXOG, MYOC, EDN1, TMOD1, COL12A1, ABHD17B, OR2Z1, SELL, MRPL50, PROX1, MN1, ZMYM1, MC2R, PCNX2, RAB8A, TMEM69, FNDC3B, MRPL13,
MAP3K7, SLC8A3, CERS6, PER3, ABCC9, PAGE1, MTX1, MRPL32, MGAT3, EBF1, IFT122, ATP6V1C1, SLC23A3, ENC1, PRIM2, VCAN, MAP3K13, N4BP1, EPM2AIP1, CEP85, CYP4F8, KCNJ3, NCOA3, TNFRSF10D, ATXN7L2,
TNPO2, STARD13, TSEN15, TYW3, AQP9, MBNL1, C10orf120, VPS13B, ANKFY1, BCL6, SERTAD4, OLA1, DMD, AZI2, CELF2, STK39, KRTAP13-3, BCAT1, SHPRH, GNRHR, MAP2K3, SYNE3, PHLDB2, RPL41, STRIP2,
RHCE, FUT8, NR4A3, PINX1, LONRF1, STX7, PLSCR4, MPPED2, IL20, BTN3A3, LYSMD3, FNDC5, PREX1, HOXD9, TMTC4, CEP85L, MYOZ2, DNAJC30, RNF19A, TAS2R60, ZNF678, SMOC1, HDX, SYNCRIP, ARHGAP35,
SPATA6L, CD163L1, C6orf136, EPS8L3, TM2D1, LINC02905, ZNF577, WDR83, CPLX4, RBSN, FAM120AOS, TANC1, GNAT2, VWA5A, ABI3BP, HIP1, BFSP2, CCL1, FERRY3, NFATC2IP, TEX55, RNF13, NDUFB6, DHRS9, TRIM33,
RREB1, KCNH2, SIN3A, POLR1C, NDFIP1, FAS, SUMO3, OR2L13, TMEM87A, NOP14, RBM7, CDC37L1, GBF1, KCNE4, GLTP, ZNF551, HTR2A, MRPL47, CYCS, PITRM1, HNF4G, TEX264, C1orf74, EMP3, DRC8,
ACTG2, WDR55, ZC3H12B, CASK, ZFHX4, APH1A, PHF7, TMC4, CES5A, PEX11B, TICRR, H2BC4, TM4SF1, NCKAP1L, SKP2, TMED5, OR2AG1, M6PR, ZNF512, IQGAP2, ARMC2, XXYLT1, NUAK2, NRG1, SLC20A1,
ST20-AS1, VPS45, PTGS2, CALCA, CD2AP, RAB11FIP1, RGS20, TAF5L, GAS2, RPL36A, CAPN3, UBB, RPS9, BMPER, RBMS3, CTNND2, MAP3K6, ATP6V1C2, RORC, RIOK2, LIN37, IGFBP7, MRPS14, NCF2, SRRT,
CALHM4, LRRIQ3, SPAG9, PIGA, RBMX, ANKRD7, TNF, ARID1A, GLI3, ACTN4, S100A5, HTRA4, CHST5, RSPH4A, LEMD1, SPRR4, ASPM, ATAT1, VNN3P, REP15, OTUD5, TGM6, SHCBP1L, NCDN, CNBD1,
CNPPD1, SLC16A12, SIL1, IL1B, MFAP3L, CXCR5, TTI2, MALSU1, AKIRIN2, KDM3B, SLIT2, STK17A, TSPO2, BEND4, LRRTM2, RPL26, PSMD5, FPGT, OR8D4, SLC25A37, NDUFA13, XPNPEP1, ELMOD3, IL19, SLC35A1,
HNRNPK, OR1B1, NRAS, C11ORF48, ABCB11, ZNF334, RAMAC, H3C12, IDO1, ADPGK, HNRNPU, HSPB6, AASDH, USP5, ZNF300, STAU2, SLITRK4, PTTG1, PSMA5, OR4K2, DCBLD2, EIF2S3, SLC31A1, MED13L, LAYN,
PPHLN1, MED19, HMGB2, SLC2A8, COL5A2, AOPEP, OR51G2, RXRG, ZNF454, EPDR1, TNFAIP3, RPF1, PDLIM2, SLC25A25, TRIM34, ZNF343, DCP2, CHCHD7, TSSK6, CXXC4, H4C6, PCDHAC2, SMC3, OR51E1, NIT2,
ETNK1, PLA2G7, FBXO15, C1orf159, CABP5, BMI1, PRSS23, EPC2, AAAS, NDE1, TMEM14A, MAPK14, CA5B, MCF2L, ABCF2, ID4, UTP18, PRELP, SPON2, LSM6, SWAP70, EPB42, REL, TREM1, ZFAND2B,
CDC6, FYN, EPB41, TOMM40, CTSC, CYP19A1, CD52, C1orf162, PURG, ZBTB18, PNMA2, GRAP2, GTPBP2, CCL27, DGUOK, PCK1, CABYR, ITGA5, RGS8, IL22RA1, OXR1, SGMS1, ACTR6, DAXX, OR4K13,
PRPF3, ARHGAP9, H2AC21, PF4V1, MYL1, SECISBP2, MTNR1A, OLFM3, TRAPPC12, MDH1, RAPGEF1, VGLL2, C9orf78, SLC39A7, DAB2IP, MACC1, KRT28, CISH, PSORS1C1, DCTD, H2BC5, PARP16, TTC5, BCAR3, CDH24,
PHF20L1, RABIF, MLIP, RNF38, TLR2, ID2, C7orf25, DPP10, TIE1, USP3, PCMT1, DNAJB14, S100A14, TGDS, CAMK1G, POLG, UTP15, ZSCAN20, CDCA7L, PP2D1, CSRNP1, NDUFA5, MAD2L1BP, RPS23, SAMD15,
ABCA3, CD44, GLB1L, SLC35C1, ADAP2, CTC1, TMEM266, PHB1, NBEA, CLDN1, ARHGAP5, ZFP42, PLGRKT, PRL, TOP2A, OR2L8, PADI1, MMP2, PANK3, ELMO1, ATP6V1H, GLRA3, DPY19L4, TXNL4B, AIF1,
PCSK6, GNA14, KCNMB2, C1S, PDE1B, CAPZA1, EDEM1, TPO, CRTC1, IER2, GORAB, PAX3, FGF10, CHRNE, MIS18BP1, RNF39, ISL1, PBLD, HSD17B4, CLDN20, CARD9, PIM1, KDM1B, HSPBAP1, LITAF,
IL1RAPL1, MAGED1, RFX3, CSMD2, ACO2, MAP2, SLAMF9, BCL2, POLH, PTPRE, SNRPC, NEK4, ANKRD37, OSTF1, LHFPL3, PPIB, NFIB, PGK2, GP5, USP49, CARD11, FBP1, KRTAP13-1, SLC49A4, HACD3,
CPEB4, RBCK1, LTA, DNAJB5, GCFC2, GPR25, NHLH1, POMP, RTN1, DYNLRB2, ZMIZ1, ORC2, GPR63, CASP8, STRIP1, H4C3, TENT5A, WFDC12, ELP3, BAG6, CREM, QRFP, SCN2B, AGO1, JPT1,
DAD1, SCP2D1, H1-5, ZNF691, TEKT2, KLHL27, EGR2, KAT6A, SF3B4, GGCT, CCDC186, ASPH, ARIH1, PLXDC1, UPP2, BOD1, CS, NDUFB5, H2AC6, TSC22D3, TBC1D10B, FAM227B, PSMA1, COPS5, NOC2L,
CSTF2T, ZNF432, PLAGL1, DARS2, RAB3C, ENTREP1, ZNF607, IGSF6, PAQR3, SPTBN1, SARS1, TMEM176A, TRIM7, MTX2, BRINP1, B4GALT4, B4GALNT3, ARHGDIB, ZNF148, EZR, IFT27, GTF3C3, DDB1, SLC30A3, TOR1AIP2,
PBX1, FADS6, LUC7L, HSD17B10, NISCH, HIP1R, FBXO38, RAB37, PADI6, ST8SIA4, CAV1, BTC, MEF2A, KIF20A, ARHGAP12, EPB41L3, CRYGC, HMBS, STRA6, TANK, PRSS12, PSEN1, LCP1, H1-3, ECHDC1,
SLC43A3, NECAP1, CASQ1, CCDC57, HNRNPA0, TIMELESS, SDHB, WSB2, DDX39A, SPHK2, WNT8A, BCR, SLC41A3, CMSS1, FLAD1, ENOX2, ARMC1, XPO5, KRIT1, FGFR1OP2, PDAP1, ADORA3, LRRFIP1, CST8, LEP,
NADK, SMC1B, ANKHD1, PRPS1L1, PRG1, TMEM64, PRSS8, ANAPC10, ELOB, LAMA2, ATM, KIF25, FARS2, SAP30BP, MAP3K7CL, GNG8, DDX42, RCL1, OR8H1, BORCS6, F3, FYCO1, PEX1, NR3C1, CCNB3,
WDR89, YWHAH, FAM177A1, NCEH1, INHBA, PRKAG2, OR11L1, RSPH9, DESI2, CSNK1A1, H2AC14, EDNRB, TMEM184C, NCOA4, SLC29A3, SH3BGRL2, RXRB, ZKSCAN8, DDX52, AGPAT5, CYP3A5, CCDC13, CLCN4, SPATA20, ID3,
IL18RAP, GANC, KIAA0040, PHF5A, SDR39U1, TMEM33, RORA, SLC7A5, INPP5B, NPPB, PRR7, ETV1, METTL15, AHCYL1, HOXA3, THBS3, DAPK3, RGS19, SIX2, LRIG1, PTGES3, ANK1, RUNX1, FAM117B, ZNF24,
ERCC4, DNAJC18, PAK1IP1, PTPRR, ESYT3, FTSJ3, TRIM52, MTBP, DTWD1, RUFY3, RPSA, ENTPD1, IDH3B, RAD23B, KIF2B, SFRP4, CRADD, ZNF140, GTF2A2, CLIC5, ELAC2, NUDT4, ZNF19, MEIS1, ZNF471,
AGPAT1, PSD3, KRT84, ERN2, PIM2, EPHB6, SERPING1, CYBRD1, DNAJC16, PROK2, ZNF385D, ZC3H12A, CTNNB1, AJUBA, SYNPO, CAV2, MEX3B, TTK, MMP1, MDGA1, COBL, NEFL, SLC24A3, BPIFA3, WDR26,
SORBS2, PLA2G12B, SIRPD, SPOP, KDM4A, DMXL1, CHRNB3, VPS41, GABRB1, BCLAF1, CBLL2, MME, SOX17, FEM1C, PDCD6, PNISR, SNRPN, CEP15, MECOM, CRIPTO, PCDHGA2, THUMPD2, ZC3H11A, UBE2U, ENPP5,
JPH1, DLL3, HDAC6, SMC4, TFB1M, H3C6, CLTA, CELF3, ABCE1, RPS27A, HADHA, SERPINH1, DDX28, C2, MORC1, DENND10P1, RGMB, MTUS1, NPAT, PDCD1LG2, RNF213, CRH, OR2H2, FLJ35816, MTSS1,
ECHDC3, NFKBIA, LHX6, EFCAB11, PSMA2, ZNF665, COPS8, ERG, OR10AD1, OR1J4, VPS16, SLU7, EIF4G1, ASXL2, ABHD2, KCNAB1, ARHGAP18, LENEP, CHIT1, KLK15, NTM, CD34, UBAP2, CRYZ, GIPC2,
OFCC1, PIP5K1B, BLVRB, TMPRSS4, TSC22D1, GRHL1, PTEN, OR8B12, UTRN, SLCO4C1, BPIFC, LY6G5B, PATE1, ALDH1L1, MRE11, ZNF565, CEBPZ, COLEC10, CORT, DRG1, MELTF, FGF17, LIPG, MAPKAPK2, FLRT3,
CXCR4, UHRF1, NFIA, COL9A2, CEP250, HECW1, BATF3, RBM48, PHF13, OR8D2, CDK5RAP2, ABL1, CBR4, TRMO, PKD1L1, NEMF, CNOT1, HEXA, SLN, GALK2, MED12, BRD2, NFX1, ABTB3, NEK10,
MRPL30, KLRD1, OR2F1, RPS15A, LINC00479, MYCBP, SUCO, SLC16A14, CPT1A, PTPN4, ATOSB, CCDC90B, MFF, SULF1, DCT, ACOT7, BRIP1, ZC3H10, CLIP4, PPP2R5C, RAB40A, IMMP2L, USO1, MITF, HLA-DMB,
SLC12A2, CARMIL3, HEPH, SLC32A1, KCNH8, ALG2, MSL3, LRRN2, STK17B, FAM43B, DUS2, CFH, GGPS1, SAT1, GDNF, ADAMTS18, SERPINB7, FAM107B, GSTM3, RGS2, PHYHIP, ARL6IP6, LPCAT1, TACC1, EXOC1,
KPTN, EEF2K, PGC, OSBPL9, BSDC1, NRAP, ARMC8, IKBKE, TNNI3K, HLA-DPA1, MBNL3, ZKSCAN5, SIRPB2, AXIN2, BICDL1, COMMD9, MEGF10, EFHD2, SLC35B1, TNFRSF21, CNTROB, ACSM6, EIF3B, NSDHL, ZNF329,
TARS3, GPATCH4, TTLL5, BYSL, CSPP1, AFF3, WBP1L, ASB15, NIBAN2, ABCG8, AKTIP, FCRLB, MSMO1, RNASE13, RBMY1E, TMEM35A, GON7, FCAMR, RBMY1J, GM2A, WIPF1, UPK1B, CDK19, GALNT18, WDR3,
ITPRIPL1, EED, NIN, NXPE3, FAM81A, SH3GLB2, CELSR2, GMPR2, MTMR11, KCNJ1, MYO6, RPS11, TBC1D22A, CNST, COQ9, JAK2, MAPT, SLC6A13, UBR7, SLC24A4, ACBD6, SEC24D, B2M, STK38, GLG1,
OR7D4, NUP214, CENPL, H2BC11, NDUFV2, FOXN2, FBXL5, ARFGEF1, ELF1, SYTL2, PDE4B, MYO9A, ATG4C, PPFIBP2, HACL1, TIFA, RBBP6, GTF2A1, MLH1, CEP83, MASP1, THADA, ADGRG6, SLC29A1, GPR21,
PAX4, GCNT2, ADAMTSL1, SCUBE3, TAS2R38, ZFP69B, ESPL1, CRYBG1, SIAH2, CDC42BPB, TXNDC17, FABP4, DLG3, C1orf35, FGD4, SRGAP3, ACER2, PBDC1, TBL1XR1, CLDN14, HEXA-AS1, ZBTB46, HYPK, NABP1, ZFX,
TPPP2, MEF2C, TAC4, PRKCQ, CYP2F1, UBC, APTX, HSPA13, SLC39A1, MTERF4, SUN1, COX16, CH25H, COXFA4, HDHD5, NEK9, ADAM9, EGFL8, LARS1, AGPS, ELL2, RABGAP1, RNF121, ANAPC7, CTNND1,
PKIB, ATXN7L1, PRND, FOXP2, SLC13A3, NUDT2, GNG4, OCIAD1, RFX4, ZNF670, WDR41, NOP2, EPB41L4A-AS1, ATP5ME, RNF146, LIMS1, LURAP1L, TRO, FMNL2, KRTAP21-1, RTKN2, CRLF3, TAL1, WNT16, OR10Q1,
PHTF2, FGL1, DEFA5, ZBTB1, VAPB, FRMPD1, DCAF6, PRDM8, POLQ, MCM10, CD1D, MAPKAPK5-AS1, EAF2, NPHS2, KCNMB3, HAUS8, GAN, ZMYM6, UBP1, ANK3, GLRA2, VEPH1, APOL6, AQP4, SCN7A,
RPL23, NMBR, CMYA5, OR1K1, H2AC8, HDGFL1, CGNL1, DEFB118, OSR2, MAD2L1, HNRNPH3, PHF23, DOCK8, RGS3, SNCAIP, GSDME, SDR16C5, IGSF9, SERTAD3, SLC2A3, MDM4, CCDC60, TARS2, IDI2-AS1, TOP2B,
NID1, NDP, PLA2G4A, MTA3, ZNF366, P2RY1, C2orf66, NMD3, SERPIND1, NXPE1, HHEX, AFP, G2E3, SLC33A1, HNRNPLL, HS3ST5, ADPRH, MAPKBP1, CCL2, RBMY1A1, CREB1, TMEM222, IGFBP6, CDC42EP3, SCGN,
CD2BP2, ARL15, SMAD9, LHFPL1, OR51F2, DNER, GIMAP1, MYO18A, CPD, TM2D2, ZC3H15, FASTK, STYK1, CACYBP, USP12, HK3, KCND2, CABP1, PAX7, MTREX, PTGFR, MAP2K6, TRIM31, CCDC183, BMAL1,
OR2AE1, MAGEB3, TTLL7, ARL14EP, H3C10, HTRA2, MOB3C, CRAT, PTPA, LSM3, MRPL15, CYB5D1, RBMS1, ORMDL2, DPYSL3, LOC613206, ATP5MC3, BBS5, SLC25A18, FKBP8, LCOR, RNF149, KLF12, MYLK, PLEKHA8,
RBMY1F, ACIN1, LTAP1, BAG4, PIP4K2A, GPR3, GTF2I, ASIC4, ABCA13, CAND1, RWDD3, TRIM39, RTTN, RD3, OR13H1, MAP3K5, PSD4, OVGP1, RRM1, GARNL3, TENM1, PLAGL2, FBL, ZNF436, RASSF5,
RAF1, SUPT7L, PLCXD2, SERINC5, ERP44, FAM24B, SPATC1, DACT1, BCAN, SLC26A2, PLN, DCC, LGI1, BCL7B, MACROH2A1, HBE1, MS4A14, CCDC170, ARMC12, ELOVL6, SP3, PCDHGC5, ESRRG, IHH, OR51D1,
TNPO3, SMAD5, BEST4, EXT1, NTN4, OR6C4, LPAR6, RPS5, OLFML1, ZP2, ADNP2, POFUT1, ABCC5, RPS16, PIP4P2, AFG3L2, AMD1, H3-3A, CPB2, TACR1, ABHD16A, INPP5F, ARHGEF9, SELENOK, SCRN2,
BPIFA1, ESM1, SEMA4F, SUCLG2, OR5F1, GYPC, OR10G2, SGO2, NUP205, PSMA6, ILRUN, ARL6IP1, CCT3, PTH2R, IFI27L2, HNRNPUL1, POLR2D, BABAM2, FLJ46365, PITX2, NSUN4, HAPSTR1, HRH2, RNPC3, CPLX2,
CSNK2B, NLRP11, PSMG1, SEPHS1, RPS20, ZNF451, EAF1, AKAP13, PEF1, PDCD4, UBE2D3, DGCR8, DMBT1, FADS2, MAP4K4, UBTF, RUNX2, ADIPOR2, NR1I2, PRPH2, CCDC26, ARHGAP11A, PCMTD2, ITGB1, FRS2,
PTPDC1, GNPNAT1, WDR83OS, MGST3, GLDN, IFT74, GJA1, EXOC5, IL17B, KCNH5, C14orf119, TNFSF4, MTFR2, MAPK8IP1, RNF139, SBSPON, AMPH, RAB8B, ENTPD3, CUL3, RPL27, RESP18, BRD8, LGALSL, ZNF7,
HSD11B1, FRMD3, GARIN2, KLHL20, MGLL, CCR1, MAP3K12, MSRA, CDC123, GDAP2, DNAJC14, ZNF189, PELO

Gene set: SALL4-22934838-CD34+-HUMAN
Study: PMID:22934838
